Set: rRNA catabolic process (GO:0016075)
Species: Drosophila melanogaster
Database: FlyEnrichr library GO Biological Process GeneRIF
Set type: genes linked to the term through PubMed papers that mention both

Genes (9):
- 192347
- HDAC1 (Histone deacetylase 1)
- Myc (Myc)
- piwi (P-element induced wimpy testis)
- put (punt)
- RNaseX25 (Ribonuclease X25)
- S6k (Ribosomal protein S6 kinase)
- Snp (Snipper)
- Suv3 (Suv3 helicase)
